Disease: Hepatoblastoma Caused By Somatic Mutation
Species: Homo sapiens
Database: Rat Genome Database disease ontology annotations
Identifier: DOID:9005564
Synonyms: Somatic Hepatoblastoma
Parent terms: is a hepatocellular carcinoma
Evidence codes: IAGP association of genotype and phenotype

Genes annotated directly (2):
- CTNNB1 (catenin beta 1): IAGP from ClinVar PMID:10417756
- APC (APC regulator of Wnt signaling pathway): IAGP from ClinVar
